chemotaxis
Pseudomonas aeruginosa PAO1, Gene Ontology annotations

The directed movement of a motile cell or organism, or the directed growth of a cell guided by a specific chemical concentration gradient. Movement may be towards a higher concentration (positive chemotaxis) or towards a lower concentration (negative chemotaxis).

Identifier: GO:0006935
Synonyms: taxis in response to chemical stimulus
Parent terms: is a taxis; part of response to chemical
Child terms with annotated genes: aerotaxis (2); positive chemotaxis (6); cell chemotaxis (1)
Aspect: biological process
Evidence codes: IBA biological aspect of ancestor; IDA direct assay; IEA electronic annotation; IMP mutant phenotype

Genes annotated directly (11):
- PA0175 (chemotaxis protein methyltransferase): involved in, IBA
- PA4844 (chemotaxis transducer): involved in, IMP PMID:10852870; IEA; IBA
- PA2561 (methyl-accepting chemotaxis protein CtpH): involved in, IMP PMID:10852870; IEA; IBA
- plcB (phospholipase C): involved in, IDA PMID:15306013
- cheZ (protein phosphatase CheZ): involved in, IMP PMID:7860605; IBA
- wspC (biofilm formation methyltransferase WspC): involved in, IBA
- pilK (methyltransferase PilK): involved in, IBA
- pctB (chemotactic transducer PctB): involved in, IMP PMID:9353923; IBA; IEA
- pctA (chemotactic transducer PctA): involved in, IMP PMID:9353923; IEA; IBA
- pctC (chemotactic transducer PctC): involved in, IMP PMID:9353923; IBA; IEA
- PA2652 (methyl-accepting chemotaxis protein): involved in, IMP PMID:17933940; IEA; IBA

Genes annotated directly: involved in, IEA (16):
- chpC (chemotaxis protein)
- PA1458 (two-component sensor)
- wspE (chemotaxis sensor/effector fusion protein)
- fliN (flagellar motor switch protein FliN)
- fliG (flagellar motor switch protein FliG)
- motA (flagellar motor protein MotA)
- PA1442 (flagellar basal body protein FliL)
- PA0178 (two-component sensor)
- PA1930 (chemotaxis transducer)
- motC (flagellar motor protein)
- fliJ (flagellar biosynthesis chaperone)
- PA1463 (hypothetical protein)
- bdlA (biofilm dispersion protein)
- chpA (chemotactic signal transduction system protein)
- PA0174 (hypothetical protein)
- PA5233 (flagellar basal body protein FliL)

Genes annotated directly: involved in, IEA; IBA (20):
- aer (aerotaxis receptor Aer)
- aer2 (aerotaxis transducer Aer2)
- cheB3
- chpB (methylesterase)
- cttP (trichloroethylene chemotactic transducer CttP)
- PA0173 (chemotaxis response regulator protein-glutamate methylesterase)
- PA0177 (purine-binding chemotaxis protein)
- PA1251 (chemotaxis transducer)
- PA1459 (chemotaxis-specific methylesterase)
- PA1464 (purine-binding chemotaxis protein)
- PA1608 (chemotaxis transducer)
- PA2920 (chemotaxis transducer)
- PA3349 (chemotaxis protein)
- PA3707 (hypothetical protein)
- PA4915 (chemotaxis transducer)
- PA5072 (chemotaxis transducer)
- pilI (twitching motility protein PilI)
- pilJ (twitching motility protein PilJ)
- wspA (chemotaxis transducer)
- wspD (hypothetical protein)

Genes annotated directly: involved in, IBA; IEA (8):
- PA1646 (chemotaxis transducer)
- PA2573 (chemotaxis transducer)
- PA2654 (chemotaxis transducer)
- PA2788 (chemotaxis transducer)
- PA2867 (chemotaxis transducer)
- PA4290 (chemotaxis transducer)
- PA4520 (chemotaxis transducer)
- PA4633 (chemotaxis transducer)

Further genes annotated to more specific terms (3):
- phoU (phosphate uptake regulatory protein PhoU)
- fliM (flagellar motor switch protein FliM)
- pscQ (type III secretion system protein)
